Organism: Macaca mulatta
Source: Gene Ontology annotations
Aspect: molecular function
Evidence codes: IBA biological aspect of ancestor; IEA electronic annotation

Genes annotated directly (4):
- A0A5F8AD37: enables, IBA; IEA
- PCMT1: enables, IEA; IBA
- PCMTD1: enables, IBA; IEA
- PCMTD2: enables, IBA; IEA

GO term: protein-L-isoaspartate (D-aspartate) O-methyltransferase activity
Catalysis of the reaction: S-adenosyl-L-methionine + protein L-beta-aspartate = S-adenosyl-L-homocysteine + protein L-beta-aspartate methyl ester.
Identifier: GO:0004719
Parent terms: is a S-adenosylmethionine-dependent methyltransferase activity; is a protein carboxyl O-methyltransferase activity
